Organism: Macaca mulatta
Source: Gene Ontology annotations
Aspect: biological process
Evidence codes: IEA electronic annotation

Genes annotated directly (3):
- TPPP (tubulin polymerization promoting protein): involved in, IEA
- BEX4 (brain expressed X-linked 4): involved in, IEA
- FRY (FRY microtubule binding protein): involved in, IEA

GO term: negative regulation of tubulin deacetylation
Any process that stops, prevents or reduces the frequency, rate or extent of tubulin deacetylation.
Identifier: GO:1904428
Synonyms: down regulation of tubulin deacetylation; down-regulation of tubulin deacetylation; downregulation of tubulin deacetylation
Parent terms: is a negative regulation of protein modification process; is a regulation of tubulin deacetylation
Regulates: negatively regulates tubulin deacetylation
